GO term: negative regulation of telomere capping
Species: Mus musculus
Database: Gene Ontology annotations
Description: Any process that stops, prevents or reduces the frequency, rate or extent of telomere capping.
Identifier: GO:1904354
Synonyms: down regulation of telomere capping; down regulation of telomere end protection; down-regulation of telomere capping; down-regulation of telomere end protection; downregulation of telomere capping; downregulation of telomere end protection
Parent terms: is a negative regulation of telomere maintenance; is a regulation of telomere capping
Regulates: negatively regulates telomere capping
Child terms with annotated genes: negative regulation of protection from non-homologous end joining at telomere (2)
Aspect: biological process
Evidence codes: IEA electronic annotation; ISO sequence orthology

Genes annotated directly (1):
- Rad50 (RAD50 double strand break repair protein): involved in, ISO

Genes annotated directly: involved in, IEA; ISO (4):
- Atm (ataxia telangiectasia mutated)
- Nbn (nibrin)
- Smg6 (SMG6 nonsense mediated mRNA decay factor)
- Terf2 (telomeric repeat binding factor 2)

Further genes annotated to more specific terms (2):
- Ercc1 (excision repair cross-complementing rodent repair deficiency, complementation group 1)
- Ercc4 (excision repair cross-complementing rodent repair deficiency, complementation group 4)
